Organism: Candida albicans SC5314
Source: Gene Ontology annotations
Aspect: molecular function
Evidence codes: IBA biological aspect of ancestor; IGI genetic interaction; ISS sequence or structural similarity

Genes annotated directly (1):
- ERG26 (sterol-4-alpha-carboxylate 3-dehydrogenase (decarboxylating)): enables, IGI with SGD:S000002969 PMID:12702354; ISS PMID:12702354; IBA

GO term: 3-beta-hydroxysteroid dehydrogenase [NAD(P)+]/C4-decarboxylase activity
Catalysis of the reaction: a 3-beta-hydroxysteroid-4-alpha-carboxylate + NADP+ = a 3-oxosteroid + CO2 + NADPH.
Identifier: GO:0000252
Synonyms: 3beta-hydroxy-4beta-methyl-5alpha-cholest-7-ene-4alpha-carboxylate:NAD(P)+ 3-oxidoreductase (decarboxylating); C-3 sterol dehydrogenase (C-4 sterol decarboxylase) activity
Parent terms: is a steroid dehydrogenase activity, acting on the CH-OH group of donors, NAD or NADP as acceptor
